NONHSAG011100
Homo sapiens, miEAA, NPInter mature

microRNAs (3):
- hsa-miR-486-3p
- hsa-miR-501-3p
- hsa-miR-502-5p
